enlarged thymus cortex
Mus musculus, Mouse Genome Informatics, Mammalian Phenotype annotations of single-gene genotypes

increased size of the outer part of a thymus lobule that surrounds the medulla and is composed of closely packed lymphocytes

Identifier: MP:0013593
Synonyms: increased thymic cortex area; increased thymic cortex size; increased thymus cortex area; increased thymus cortex size
Parent terms: is a abnormal thymus cortex morphology
Child terms with annotated genes: thymus cortex hyperplasia (1)

Genes whose perturbation gives this phenotype (4):
- Cd247 (CD247 antigen): Cd247<tm1Mhu>/Cd247<tm1Mhu> PMID:8223495
- Hivep2 (human immunodeficiency virus type I enhancer binding protein 2): Hivep2<tm1Sis>/Hivep2<tm1Sis> PMID:11668343
- Ctsl (cathepsin L): Ctsl<nkt>/Ctsl<nkt> PMID:15905545
- Tcra (T cell receptor alpha chain): Tcra<tm1Mjo>/Tcra<tm1Mjo> PMID:1604321

Further genes annotated to more specific terms (1):
Ryr2
